# Gfpt1

Organism: Mus musculus
Source: miEAA, miRTarBase mature

microRNAs (24):
mmu-miR-10a-5p, mmu-miR-10b-5p, mmu-miR-1187, mmu-miR-1195, mmu-miR-126a-5p, mmu-miR-139-5p, mmu-miR-1905, mmu-miR-3082-5p, mmu-miR-3089-5p, mmu-miR-339-5p, mmu-miR-431-5p, mmu-miR-466a-5p, mmu-miR-466b-5p, mmu-miR-466c-5p, mmu-miR-466d-5p, mmu-miR-466e-5p, mmu-miR-466i-5p, mmu-miR-466k, mmu-miR-466l-5p, mmu-miR-466o-5p, mmu-miR-466p-5p, mmu-miR-669e-5p, mmu-miR-706, mmu-miR-804
